membrane raft localization (GO:0051665)
Homo sapiens, miEAA, GO Annotations indirect mature

microRNAs (5):
- hsa-miR-140-5p
- hsa-miR-186-5p
- hsa-miR-181a-5p
- hsa-miR-7-5p
- hsa-miR-24-3p
